microRNA set: Zfx
Species: Mus musculus
Database: miEAA, NPInter mature

microRNAs (14):
- mmu-miR-146b-3p
- mmu-miR-322-3p
- mmu-miR-325-3p
- mmu-miR-15b-3p
- mmu-miR-324-3p
- mmu-miR-15a-3p
- mmu-miR-1907
- mmu-miR-205-5p
- mmu-miR-16-1-3p
- mmu-miR-195a-5p
- mmu-miR-412-3p
- mmu-miR-497a-5p
- mmu-miR-682
- mmu-miR-1983
